Organism: Mus musculus
Source: Gene Ontology annotations
Aspect: biological process
Evidence codes: IBA biological aspect of ancestor; IDA direct assay; IEA electronic annotation; IGI genetic interaction; IMP mutant phenotype; ISO sequence orthology

Genes annotated directly (9):
- Cyld (CYLD lysine 63 deubiquitinase): involved in, IDA PMID:29291351; ISO
- Dlg1 (discs large MAGUK scaffold protein 1): involved in, IEA; ISO
- Dsg3 (desmoglein 3): involved in, IMP PMID:26763450; ISO
- Dusp1 (dual specificity phosphatase 1): involved in, IBA; IEA; ISO
- Dusp10 (dual specificity phosphatase 10): involved in, IEA; ISO
- Ezr (ezrin): involved in, IEA; ISO
- Hsph1 (heat shock 105kDa/110kDa protein 1): acts upstream of or within, IGI with Mapk14 PMID:18681888
- Ptpn22 (protein tyrosine phosphatase, non-receptor type 22 (lymphoid)): involved in, IMP (occurs in myeloid dendritic cell; part of cellular response to muramyl dipeptide) PMID:23991106; ISO
- Trem2 (triggering receptor expressed on myeloid cells 2): involved in, IMP (happens during neuroinflammatory response; happens during cellular response to glucose stimulus; happens during cellular response to hypoxia; occurs in mature microglial cell) PMID:31900229

GO term: negative regulation of p38MAPK cascade
Any process that stops, prevents or reduces the frequency, rate or extent of p38MAPK cascade.
Identifier: GO:1903753
Synonyms: down regulation of p38 cascade; down regulation of p38 MAPK cascade; down regulation of p38MAPK cascade; down-regulation of p38 cascade; down-regulation of p38 MAPK cascade; down-regulation of p38MAPK cascade
Parent terms: is a negative regulation of MAPK cascade; is a regulation of p38MAPK cascade
Regulates: negatively regulates p38MAPK cascade
